microRNA set: GO0006069 ethanol oxidation
Species: Mus musculus
Database: miEAA, miRWalk GO mature

microRNAs (1):
- mmu-miR-301b-3p
